# Systolic Pressure

Organism: Homo sapiens
Source: DisGeNET, all sources
Class: Clinical Attribute

Score 0.1 to 0.3 (843):
ABCA3 ACOX1 ACVR2A ADARB2 ADCY3 ADCY9 PLIN2 ADH1B ADK ADORA1 ADRB1 AGT ALK AMPD3 ANGPT2 ANK3 APOA1 APOE APOH ARL3 ARVCF ZFHX3 ATF1 RERE ATP12A
ATP1B1 ATP2B1 BCL2 TNFRSF17 BDNF BMPR1B BNIP3L ZFP36L1 MPPED2 CACNA1D CACNB2 CAMK2B CAPZA1 CCND2 CCT6A LRBA CDH13 CDH18 CDK6 CDKN1B CLGN RCC1 CHD3 CLCN6 COL4A4
COL9A3 COMT CPS1 CREB1 CRK CSK CTNND1 CYP2C19 CYP11B2 CYP17A1 CYP21A2 DBH ACE DDX5 GSDME DYNC1LI2 DNMT1 DPEP1 DVL1 EBF1 EDN1 EDNRA CELSR2 EML1 ENPEP
EPB41 EPB41L2 CLN8 ERBB4 ESR1 MECOM EVX1 FBN1 FBN2 FER FES FGF5 FGR FHIT FOXC1 FN1 FOSL2 FYN GATA2 GATA4 GBA1LP NIPSNAP2 GCK GCKR GDF2
GDF10 GEM GIP GIPR GML GNA11 GNB1 GNG7 GPR20 GRIN2B GRM7 GTF2B GUCY1A1 GUCY1B1 HFE HGFAC NRG1 HIC1 HIVEP2 HMGA1 HOXA3 HOXA11 HOXB7 HOXC4 HOXC6
HOXD3 HRH1 HSD17B4 HTR4 IGF1 IK IMPG1 INPP5A INSR IRF6 ITGA9 ITGB5 ITPK1 KCNJ11 KCNK3 KCNQ1 KPNA4 LIPC FADS1 LOXL1 LRP2 LRP4 LSP1 LTBP2 LYN
MAP4 MAPT MARK3 MCL1 MDM4 MEF2A MEIS1 MKLN1 MLF1 MLLT3 MOV10 MSH5 MSRA MTHFR MYBPC3 MYH6 MYH11 MYO9B NCAM1 NDUFA2 NEDD8 NFATC2 NFKBIA NGF NMT1
NOS3 NPPA NPR1 NPR3 NRCAM NUCB2 OMD OPCML OPRL1 FURIN PAFAH1B2 PAX2 PAX6 PDE3A PDE3B PDE8A PECAM1 PEPD CDK14 PHB1 SERPINA1 PIGC PIK3C2A PKD1 PLCB3
PLCG1 PLEC PLXNA1 PODXL PPARD PPL PPP2R5E PPP3CC PPP6C PRKAG1 PRKCA PRKCE PKN2 PRKD1 PRKG1 PRKG2 MAPK4 HTRA1 PSMA1 PSMD5 PSMD11 PTEN PTGFR PTK2 PTPN11
PTPRD RAC1 RAD52 RAPSN KDM5A REN RGS3 ROBO1 RORB MRPL23 RPS6KA2 RRAS RYK ATXN1 ATXN2 SGCD ITSN1 SHB SIPA1 SKI SLC2A4 SLC6A6 SLC7A1 SLC8A1 SLC20A2
SNRNP70 SOS2 SOX5 DENND2B STK3 SYT1 TAF4 TBX2 TBX5 TBXAS1 TCEA2 TCF4 HNF1A TCF7L2 TCF20 TMBIM6 TGFB2 GPR137B TNS1 TNXB TOP3A TTN UBE2I UGT2B7 VCL
WIPF1 WNT2B WNT9A WT1 XPO1 YES1 SLC30A3 PRRC2A BAG6 CCDC6 CSRP3 HMGA2 SLC14A2 SYMPK NRIP1 MAD1L1 PIP5K1B BCAR3 FAM193A PLPP3 PDE5A TNKS TNFSF12 CDKL1 KAT2B
ALDH1A2 CDC123 CDC16 ZPR1 AP3D1 LIMD1 BAZ1B PKD2L1 USP8 SLC28A1 XPR1 CYTH1 S1PR2 NREP TRIP12 NHERF2 UBE4A COX5A NRXN1 ARHGAP29 MED21 FADS2 FHL5 SLC4A7 BAG3
GOSR2 CLOCK CREB5 LMTK1 RGS6 IP6K1 FARP2 MRC2 ARHGAP25 SH2B3 GJC1 CERT1 FRY FAM13A WASF2 LHFPL2 GLYAT CWC27 RGS19 DLEU1 IRAG1 CFDP1 MERTK PIBF1 UBE2E3
ATG7 SORBS1 MXD4 CELF2 TBR1 NUDC PLK2 POP4 SEPTIN9 PDE10A SLC22A7 EHMT2 SF3A3 FERMT2 KCNQ1OT1 RBPMS WWP2 HSF2BP TRIOBP HIBADH AKAP13 DDX19B GPN1 ITGA11 IKZF2
MRAS ZNF652 COBLL1 PPM1E MLXIP CEP164 NT5C2 SORCS3 PALLD KDM4B MYT1L SWAP70 RRP1B ZNF423 ARHGAP26 TNRC6B LRCH1 NUP205 CEP68 GSE1 PLCB1 ASTN2 DDHD2 MCF2L TASOR
SMG6 CUX2 NEDD4L TTC28 SZT2 WDR7 ARHGEF12 TNS2 SIK3 MED13L ZFPM2 CRB1 BRD4 MORC3 MKRN2 RABGAP1 PLXNB2 PRKD3 KCNE4 BRD1 ZNF318 PRPF40B ZNF521 PNKD KANK2
LRIG1 SETBP1 DNM3 AUTS2 ARHGEF26 HERC4 DCAF4 ZBTB20 LATS2 MYEOV NBEA UTP25 SND1 HSPB7 DENND2A LSM1 TNRC6A BZW2 HIPK2 CTNNA3 UHRF1 OLA1 TFCP2L1 NME7 EHD4
NOX4 ARHGEF3 PDE11A RRP15 CELA2B WDPCP ATL1 TUBD1 LEF1 PLCE1 NIN IGF2-AS COX16 UBAP1 SLC25A37 PHF21A MRPL35 RSRC1 ZNF589 PRKAG2 POLK EVL LIMA1 ZC3HC1 HDAC7
PALS2 SUFU RTEL1 ERAP1 LRP1B CNTN5 SNTG1 SEMA5B ANLN HEATR5B RBM47 INO80 ARL15 RBFOX1 CNNM2 TRPM7 BCAS3 WBP1L PAQR5 PGPEP1 CASZ1 CDKAL1 NSD3 TASOR2 SEMA4C
RPP25 RASIP1 BANP PINX1 ULK4 PHIP BANK1 PTCD3 CRTAC1 ODAD2 SYNJ2BP MAML3 SOX6 DNAH3 ZCCHC8 TENT5A YEATS2 RNF130 GLT8D1 PPP2R2D AJAP1 PDGFC TEX14 MMP26 PRDM11
AKR1B10 SLC17A6 RGL3 RTN4 PHTF2 JPH2 SLC45A4 AS3MT REXO1 PLEKHG1 AHRR RPTOR MICAL3 SIPA1L2 PREX1 HOMEZ BAHCC1 DIP2B SHROOM3 ZFAT FBRSL1 MARK4 SUGP1 WFDC1 ABHD17C
SCAF1 HIVEP3 EVA1C PLEKHA1 SENP2 AFAP1 MIIP C14orf93 CELA2A THADA PRDM16 SMOC1 TMBIM1 SLC39A8 SEMA4A EBF2 TNS3 CRTC3 NIBAN2 NBEAL1 NADK PHACTR4 ZBTB10 TMEM108 FTO
MAPKAP1 CORO7 RNASEH2B SH3TC2 ARSJ MCPH1 ZC2HC1C LMAN1L SUGCT ALG9 PTCD2 ATAD5 SYNPO2L L2HGDH SVEP1 STN1 PHC3 NAA25 BICC1 CCDC33 FHOD3 PREX2 CPEB4 THSD7B CYB5B
CMIP ASXL3 DUSP16 ZFP91 TUBB1 C1orf21 APOLD1 COL21A1 VMP1 SBF2 TCF7L1 DRC3 ARHGAP24 CHST9 DNAL1 SOX7 FAM167A FAM167A-AS1 TRAPPC9 TFAP2D NCALD ADGRV1 FAM186B ZNRF3 ARID5B
MINDY4 LRRC8C TRAF7 ZDHHC18 SGIP1 TCHP PRXL2A DDI2 CHLSN NAA38 SARNP LZIC HHIPL1 DOT1L AFAP1L2 KDM2B AGBL4 ADO TMEM87B UBASH3B COX14 ANKRD13A EXOC3L2 ZFAND2A CREB3L1
CERS5 ATPAF2 LINC00923 PRDM6 CACNA2D4 FOXP2 TTYH2 RP1L1 PLCD3 KLHL32 KLHL29 ZNF618 SLC25A26 DNAAF10 BORCS7 ARL14EP FGD4 AEBP2 ZSWIM7 KDF1 TSHZ2 ZNF831 MIX23 LIN54 NCOA7
NDUFAF6 PXDNL DBH-AS1 SMCR8 ASB15 CFL1P1 ARHGAP42 PLEKHA7 CFAP251 NRG4 STARD6 AQP4-AS1 ZNF98 PHF13 ZNF295-AS1 HSCB ZNF385B PPP1R1C GDF7 LINC00635 NEK10 FGD5 CNTN4 ZNF827 CEP120
TMEM161B RBM33 RDH10 DGKH EXD1 GLIS3 SCAMP5 METTL15 ADCY4 LINC00311 ARHGAP27 UNC13D DNAJC18 TSNARE1 PDILT CABCOCO1 OR9Q1 DLEU7 TMEM72-AS1 PHACTR1 JAZF1 ZBTB38 CADM2 LINC02052 LCORL
NPNT CCDC197 FRMD3 HSPA12A HS6ST3 POC1B EIF2S2P3 H19 HECTD4 LINC02288 SLC25A47 KANSL1 ZNF875 C1orf167 C20orf203 CCDC141 LINC00636 EPHA6 LINC01091 FRYL DCBLD1 HOXA-AS2 XKR6 SCAI TRIM59
FAM174A EYS ZBTB41 MAST4 ZFP91-CNTF IER5L OR5B12 LRRC10B ELFN1 PCNX3 FAM174B EML6 LINC02245 TEX41 RGS7BP CASC15 CRIP3 VLDLR-AS1 CENPP B3GAT3P1 TNFSF12-TNFSF13 EIF2AK4 SULT1C3 PALM2AKAP2 GGNBP1
BDNF-AS MIR4435-2HG ZFAT-AS1 HNRNPA1L3 CASC16 NR2F2-AS1 SLC12A2-DT MIR9-2HG ZBTB44-DT HRCT1 INS-IGF2 CCDC30 NBAT1 DNAJC27-AS1 NPIPB2 CDKN2B-AS1 POM121C PLCE1-AS1 MIR29B2CHG MAPT-AS1 PKP4-AS1 ZNF969P MRPL23-AS1 ZFHX4-AS1 HOTTIP
ZNF519P1 ARL17B GVQW3 SLC16A1-AS1 LINC02398 SRD5A3-AS1 LINC00327 ELOA-AS1 ADAMTS9-AS2 VWA8-AS1 TARID LRP4-AS1 ARHGEF26-AS1 INMT-MINDY4 BORCS7-ASMT NEDD8-MDP1 CORO7-PAM16 SYNJ2BP-COX16 MSH5-SAPCD1 RTEL1-TNFRSF6B ARLNC1 LINC01358 RDH10-AS1 SPRY4-AS1 LINC01150
LINC02227 LINC00824 PKN2-AS1 LINC01478 C5orf67 LIPC-AS1 LINC01169 LINC02576 RERE-AS1 CCND2-AS1 APOA1-AS DDN-AS1 LINC02456 LINC02356 LINC02136 CSRP3-AS1 LINC01611 ARHGAP29-AS1

UMLS: C0871470
